Gene list: PMC4060771-170289.f1.pdf-673-POU2AF1 POU2AF1
Species: Homo sapiens
Database: Enrichr library Rummagene transcription factors
Study: PMC4060771
Set type: gene sets mined from supplementary tables of open-access papers
Resource: https://rummagene.com/

Genes (43):
ABCB1, AMBRA1, ANG, ATP2A1, AXIN2, CAPN9, COL4A4, CRACR2A, CTLA4, DMRT2, DNAJC12, ENPP3, FUT4, GAD1, GMDS, HES6, HOXD13, IL2RG, ITGA6, KCNJ13, MARVELD3, NPNT, P2RY13, PCCA, PIWIL1,
PPP1R1B, RAB3B, RNASE4, RUBCNL, SAMD5, SKP2, SLA2, SLAMF1, SLC44A3, SLC5A9, SMAGP, SMOX, SMYD1, TMEM54, TRPM6, TTLL6, URB1, VSIG2
